Organism: Homo sapiens
Source: Gene Ontology annotations
Aspect: biological process
Evidence codes: IDA direct assay; IEA electronic annotation; IEP expression pattern; IMP mutant phenotype; ISS sequence or structural similarity; NAS non-traceable author statement

Genes annotated directly (21):
- ASXL1 (ASXL transcriptional regulator 1): involved in, ISS
- OVCA2 (OVCA2 serine hydrolase domain containing): involved in, IDA PMID:11979432
- SP100 (SP100 nuclear body protein): involved in, IDA PMID:11313457
- WNT8A (Wnt family member 8A): involved in, NAS PMID:11956596
- RBP4 (retinol binding protein 4): involved in, IDA PMID:571335
- CDKN2D (cyclin dependent kinase inhibitor 2D): involved in, IMP PMID:16322758
- MICB (MHC class I polypeptide-related sequence B): involved in, IDA PMID:12569559
- WNT9B (Wnt family member 9B): involved in, NAS PMID:11604992
- TRIM16 (tripartite motif containing 16): involved in, IEP PMID:16636064
- CTSH (cathepsin H): involved in, ISS; IEA
- GATA6 (GATA binding protein 6): involved in, IDA PMID:33082341
- RXRA (retinoid X receptor alpha): involved in, IMP PMID:17538076
- ASCL1 (achaete-scute family bHLH transcription factor 1): involved in, IEP PMID:12000752; IEA
- HSD17B2 (hydroxysteroid 17-beta dehydrogenase 2): involved in, IDA PMID:17538076
- TMEM161A (transmembrane protein 161A): involved in, IDA PMID:16551573
- RARA: involved in, IMP PMID:17538076
- ALDH1A2 (aldehyde dehydrogenase 1 family member A2): involved in, IMP PMID:33565183
- WNT8B (Wnt family member 8B): involved in, NAS PMID:11956596
- RARG: involved in, IDA PMID:17943189; IEA
- ACER2 (alkaline ceramidase 2): involved in, IDA PMID:18945876
- AQP3 (aquaporin 3 (Gill blood group)): involved in, IDA PMID:17943189

Genes annotated directly: involved in, IEA (18):
DUSP1, MMP2, OXT, BMP6, TBX2, PTCH1, LRAT, CYP26A1, IGFBP7, SREBF1, GATA4, TFRC, IGF2R, CD38, CYP26B1, IGFBP2, TIE1, NCOA1

Further genes annotated to more specific terms (56):
- TBX1 (T-box transcription factor 1)
- LTK (leukocyte receptor tyrosine kinase)
- TWF2 (twinfilin actin binding protein 2)
- TAT (tyrosine aminotransferase)
- WNT3 (Wnt family member 3)
- SNRNP70 (small nuclear ribonucleoprotein U1 subunit 70)
- AQP1 (aquaporin 1 (Colton blood group))
- WNT5A (Wnt family member 5A)
- TNF (tumor necrosis factor)
- ANKK1 (ankyrin repeat and kinase domain containing 1)
- WNT10B (Wnt family member 10B)
- FZD10 (frizzled class receptor 10)
- HAND2 (heart and neural crest derivatives expressed 2)
- WNT5B (Wnt family member 5B)
- DRD2 (dopamine receptor D2)
- PAX2 (paired box 2)
- RXRB (retinoid X receptor beta)
- ZNF35 (zinc finger protein 35)
- FGFR2 (fibroblast growth factor receptor 2)
- MEIOSIN (meiosis initiator)
- WNT6 (Wnt family member 6)
- BRINP2
- SLC6A4 (solute carrier family 6 member 4)
- LEP (leptin)
- HTRA2 (HtrA serine peptidase 2)
- ABL2 (ABL proto-oncogene 2, non-receptor tyrosine kinase)
- STRA8
- GSK3B (glycogen synthase kinase 3 beta)
- WNT11 (Wnt family member 11)
- TESC (tescalcin)
- FZD4 (frizzled class receptor 4)
- WNT3A (Wnt family member 3A)
- EPHA3 (EPH receptor A3)
- PTK7 (protein tyrosine kinase 7 (inactive))
- ATM (ATM serine/threonine kinase)
- COL1A1 (collagen type I alpha 1 chain)
- KLF4 (KLF transcription factor 4)
- BRINP3
- OSR1 (odd-skipped related transcription factor 1)
- NDUFA13 (NADH:ubiquinone oxidoreductase subunit A13)
- SERPINF1 (serpin family F member 1)
- WNT7B (Wnt family member 7B)
- MYB (MYB proto-oncogene, transcription factor)
- CREB1 (cAMP responsive element binding protein 1)
- LYN (LYN proto-oncogene, Src family tyrosine kinase)
- BRINP1
- SNW1 (SNW domain containing 1)
- PTK6 (protein tyrosine kinase 6)
- WNT9A (Wnt family member 9A)
- RORB (RAR related orphan receptor B)
- RET (ret proto-oncogene)
- FZD7 (frizzled class receptor 7)
- PTK2B (protein tyrosine kinase 2 beta)
- WNT2 (Wnt family member 2)
- SOX9 (SRY-box transcription factor 9)
- ABCA1 (ATP binding cassette subfamily A member 1)

GO term: response to retinoic acid
Any process that results in a change in state or activity of a cell or an organism (in terms of movement, secretion, enzyme production, gene expression, etc.) as a result of a retinoic acid stimulus.
Identifier: GO:0032526
Synonyms: response to vitamin A acid
Parent terms: is a response to lipid; is a response to oxygen-containing compound
Child terms with annotated genes: cellular response to retinoic acid (61)
